endosome
Homo sapiens, Harmonizome dataset GO Cellular Component Annotations 2015

A membrane-bounded organelle to which materials ingested by endocytosis are delivered. (Gene Ontology, GO_0005768)

Link: http://amigo.geneontology.org/amigo/term/GO:0005768
Set type: cellular component

Genes (468):
ABCA2, ABCA5, ABCB6, ABCB9, ABCG1, ACE, ACKR1, ACKR2, ACKR3, ACKR4, ACP3, ADCYAP1R1, ADRA2C, ADRB1, ADRB2, ALS2, AMOTL2, ANKFY1, ANKRD13A, ANKRD13B, ANKRD13D, ANKRD27, ANKRD50, ANXA1, ANXA2,
AOC3, AP1AR, AP1G1, AP5M1, AP5S1, APOA1, APOA2, APOB, APOC2, APOC3, APOE, APP, AQP2, ARC, ARF6, ARFGEF2, ARHGAP44, ARPC2, ARRDC3, ARRDC4, ARSA, ASTN1, ASTN2, ATG9A, ATP11A,
ATP11B, ATP11C, ATP1A1, ATP1A2, ATP6V0A4, ATP6V0D1, ATP6V0D2, ATP6V1E1, ATP7A, ATP7B, ATP8A2, ATP9A, ATP9B, AVL9, AVPR1A, AVPR1B, AVPR2, BACE1, BACE2, BDKRB2, BECN1, BET1L, BIRC6, BLOC1S2, BLOC1S6,
BST2, C1orf210, C9orf72, CALCRL, CAV1, CBLIF, CCDC154, CCDC22, CCDC93, CCR5, CD164, CD1E, CD4, CD74, CD79A, CDH1, CDK2, CDKN1B, CFTR, CHID1, CHMP1A, CHMP2B, CHMP4A, CHMP4B, CLCN3,
CLIP1, CLN3, CLVS1, CLVS2, CNTNAP2, COMMD1, CORO1A, CRHBP, CRHR1, CRKL, CTNS, CTSE, CXCR4, CYBA, CYTIP, DDIT3, DENND6A, DENND6B, DERL1, DERL2, DGKH, DIAPH2, DNER, DYNC1I1, DYSF,
ECE1, ECPAS, EEA1, EGFR, ELAPOR1, ENTR1, EPHA3, EQTN, EXOC8, F2R, F2RL1, FGD5, FGFR4, FIG4, FKBP15, FLOT1, FLOT2, FLT1, FOLR1, FPR1, FRS2, FYCO1, FYN, GAPVD1, GCGR,
GJA1, GNPNAT1, GOLPH3, GPC1, GPER1, GPR161, GRAP2, GRB2, GRIA1, GRIP1, GRIPAP1, HFE, HGS, HRG, HSPD1, HTR4, HTT, IGF2R, IL15, ITGB1, KCNJ11, KCNK1, KCNQ1, KDR, KIAA0319,
KIDINS220, KIF16B, KIFC1, LAMP1, LAMP2, LAMTOR2, LDLR, LDLRAP1, LEPROT, LGMN, LHCGR, LIPG, LMTK1, LMTK2, LRAT, LRP1, LRP2, LRP6, LRRK2, M6PR, MAGI2, MAL, MAP1LC3A, MAP2K1, MAP2K2,
MAPK1, MAPK3, MARCHF1, MARCHF3, MARCHF8, MGRN1, MIB2, MICALL1, MICALL2, MLC1, MMGT1, MS4A2, MTM1, MVB12B, MYO1B, MYO1D, MYO5A, MYO5B, NBR1, NF2, NGF, NGFR, NIPA1, NIPA2, NISCH,
NMNAT2, NOX1, NRP1, NSG1, NTRK1, NUMB, OCIAD1, OCIAD2, OCRL, OPTN, OR2A4, OSBPL1A, PACSIN1, PACSIN2, PACSIN3, PAK3, PANK1, PARM1, PCSK9, PDCD6, PHETA1, PHETA2, PI4K2A, PI4KB, PIK3C3,
PIK3R4, PKN1, PLD1, PLEKHF1, PLIN3, PRDX3, PRKCI, PRKCZ, PRSS16, PTP4A1, PTP4A2, PTP4A3, PTPN1, PTPN23, RAB10, RAB11A, RAB11B, RAB11FIP1, RAB11FIP2, RAB11FIP3, RAB11FIP4, RAB11FIP5, RAB13, RAB14, RAB17,
RAB19, RAB1A, RAB20, RAB21, RAB22A, RAB24, RAB25, RAB26, RAB27A, RAB31, RAB32, RAB37, RAB38, RAB3A, RAB3B, RAB3C, RAB3D, RAB43, RAB4A, RAB4B, RAB5A, RAB5B, RAB5C, RAB7A, RAB7B,
RAB8B, RAB9A, RAB9B, RABEP1, RABEP2, RABEPK, RABGAP1L, RABGEF1, RAN, RAP1A, RAP2A, RAPGEF1, RAPGEF2, RASGEF1B, RASSF9, RBSN, REP15, RFTN1, RHOB, RHOD, RILP, RIN3, RND2, RNF11, RNF128,
RNF32, RPS6KC1, RUBCN, RUSC1, S1PR1, SAMD9L, SCOC, SDF4, SFTPC, SH3TC2, SIAH1, SIAH2, SLA, SLA2, SLC11A1, SLC11A2, SLC26A7, SLC2A4, SLC30A2, SLC30A3, SLC30A4, SLC31A1, SLC31A2, SLC34A1, SLC38A9,
SLC40A1, SLC9A6, SLC9A9, SMPD1, SNF8, SNX11, SNX12, SNX13, SNX16, SNX17, SNX18, SNX27, SNX3, SNX30, SNX32, SNX33, SNX7, SNX9, SORL1, SORT1, SPAST, SQSTM1, SRC, ST8SIA2, STAMBP,
STEAP1, STEAP1B, STEAP2, STEAP3, STEAP4, STMN2, STS, STX4, STX6, STX7, STX8, SYT3, SYTL4, TBC1D14, TCN2, TF, TFRC, TGFB2, TGFBR1, TJAP1, TLR7, TLR9, TM9SF2, TMEM127, TMEM192,
TMEM59, TMEM9, TNF, TNFAIP1, TNIK, TNK2, TOM1, TOM1L1, TPT1, TRAF3, TRAK1, TRAK2, TRIM27, TRIM3, TSG101, TTPA, TUBA1A, TUBG1, TUBGCP4, UNC13D, UNC93B1, USP10, USP6, USP8, UTS2R,
UVRAG, VAMP3, VAMP4, VAMP5, VAMP8, VCAM1, VIPAS39, VMA22, VOPP1, VPS11, VPS16, VPS18, VPS26A, VPS26B, VPS26C, VPS28, VPS29, VPS33A, VPS33B, VPS35, VPS35L, VPS36, VPS37B, VPS41, VPS4A,
VPS4B, VTI1A, VTI1B, WASF2, WASHC1, WASHC2A, WASHC2C, WASHC3, WASHC4, WASHC5, WDFY1, YKT6, ZFYVE16, ZFYVE21, ZFYVE9, ZNRF1, ZP2, ZP3
